Gene set: Congenital lactase deficiency ORPHA:53690
Species: Homo sapiens
Database: Enrichr library Orphanet Augmented 2021
Set type: genes associated with a disease
Resource: http://www.orphadata.org/

Genes (101):
- ADGRG4 (adhesion G protein-coupled receptor G4)
- ALPI (alkaline phosphatase, intestinal)
- ANKLE1 (ankyrin repeat and LEM domain containing 1)
- ANKRD36BP2 (ankyrin repeat domain 36B pseudogene 2)
- ANXA13 (annexin A13)
- APOBEC1 (apolipoprotein B mRNA editing enzyme catalytic subunit 1)
- ARHGAP11B (Rho GTPase activating protein 11B)
- ATAD5 (ATPase family AAA domain containing 5)
- ATP6V0A2 (ATPase H+ transporting V0 subunit a2)
- BLM (BLM RecQ like helicase)
- BRCA2 (BRCA2 DNA repair associated)
- BRIP1 (BRCA1 interacting DNA helicase 1)
- C17orf78 (chromosome 17 open reading frame 78)
- CCDC18 (coiled-coil domain containing 18)
- CCL25 (C-C motif chemokine ligand 25)
- CEACAM18 (CEA cell adhesion molecule 18)
- CEACAM20 (CEA cell adhesion molecule 20)
- CELP (carboxyl ester lipase pseudogene)
- CEP128 (centrosomal protein 128)
- CEP135 (centrosomal protein 135)
- CEP152 (centrosomal protein 152)
- CEP76 (centrosomal protein 76)
- CLCA1 (chloride channel accessory 1)
- CRACR2A (calcium release activated channel regulator 2A)
- DCLRE1C (DNA cross-link repair 1C)
- DEFA5 (defensin alpha 5)
- DEFA6 (defensin alpha 6)
- DMC1 (DNA meiotic recombinase 1)
- DNTT (DNA nucleotidylexotransferase)
- E2F2 (E2F transcription factor 2)
- EFCAB5 (EF-hand calcium binding domain 5)
- ENPP7 (ectonucleotide pyrophosphatase/phosphodiesterase 7)
- ERICH4 (glutamate rich 4)
- ESCO2 (establishment of sister chromatid cohesion N-acetyltransferase 2)
- FABP2 (fatty acid binding protein 2)
- FAM194C (family with sequence similarity 194 member C)
- FANCD2 (FA complementation group D2)
- FIRRM (FIGNL1 interacting regulator of recombination and mitosis)
- GEN1 (GEN1 structure-specific endonuclease)
- GFI1 (growth factor independent 1 transcriptional repressor)
- GIMD1 (GIMAP family P-loop NTPase domain containing 1)
- GTSF1 (gametocyte specific factor 1)
- H2AC11 (H2A clustered histone 11)
- H2AC12 (H2A clustered histone 12)
- H2AC13 (H2A clustered histone 13)
- H2AC14 (H2A clustered histone 14)
- H2AC17 (H2A clustered histone 17)
- H2BC13 (H2B clustered histone 13)
- H2BC15 (H2B clustered histone 15)
- H2BC17 (H2B clustered histone 17)
- H2BC7 (H2B clustered histone 7)
- H3C12 (H3 clustered histone 12)
- H3C2 (H3 clustered histone 2)
- HELLS (helicase, lymphoid specific)
- IGLL1 (immunoglobulin lambda like polypeptide 1)
- KNL1 (kinetochore scaffold 1)
- KNTC1 (kinetochore associated 1)
- LCT (lactase)
- LDC1P (leucine decarboxylase 1, pseudogene)
- LIN54 (lin-54 DREAM MuvB core complex component)
- LRTM3 (leucine rich repeat transmembrane protein 3)
- MCM8 (minichromosome maintenance 8 homologous recombination repair factor)
- MEP1B (meprin A subunit beta)
- MLN (motilin)
- MMS22L (MMS22 like, DNA repair protein)
- MS4A10 (membrane spanning 4-domains A10)
- MS4A18 (membrane spanning 4-domains A18)
- MTBP (MDM2 binding protein)
- MTO1 (mitochondrial tRNA translation optimization 1)
- MUC17 (mucin 17, cell surface associated)
- MYB (MYB proto-oncogene, transcription factor)
- MYO1A (myosin IA)
- MZB1 (marginal zone B and B1 cell specific protein)
- NEIL3 (nei like DNA glycosylase 3)
- NUP210L (nucleoporin 210 like)
- PKD1L3 (polycystin 1 like 3, transient receptor potential channel interacting)
- POLQ (DNA polymerase theta)
- PRSS2 (serine protease 2)
- PTPN7 (protein tyrosine phosphatase non-receptor type 7)
- RAD51D (RAD51 paralog D)
- RAG2 (recombination activating 2)
- RBL1 (RB transcriptional corepressor like 1)
- RBP2 (retinol binding protein 2)
- REG3A (regenerating family member 3 alpha)
- RNASEH2B (ribonuclease H2 subunit B)
- S100G (S100 calcium binding protein G)
- SI (sucrase-isomaltase)
- SLC10A2 (solute carrier family 10 member 2)
- SLC26A3 (solute carrier family 26 member 3)
- SLC28A2 (solute carrier family 28 member 2)
- SLC3A1 (solute carrier family 3 member 1)
- SLC6A4 (solute carrier family 6 member 4)
- STIL (STIL centriolar assembly protein)
- TM4SF20 (transmembrane 4 L six family member 20)
- TMEM236 (transmembrane protein 236)
- TMPRSS15 (transmembrane serine protease 15)
- TPH1 (tryptophan hydroxylase 1)
- WDR76 (WD repeat domain 76)
- XRCC2 (X-ray repair cross complementing 2)
- ZGRF1 (zinc finger GRF-type containing 1)
- ZNF124 (zinc finger protein 124)
